lethal congenital contracture syndrome
Danio rerio, Alliance of Genome Resources disease annotations

A syndrome characterized by congenital nonprogressive joint contractures. The contractures can involve the upper or lower limbs and/or the vertebral column, leading to various degrees of flexion or extension limitations evident at birth.

Identifier: DOID:0060558
Parent terms: is a autosomal recessive disease; is a spinal disease; is a physical disorder; is a arthrogryposis multiplex congenita; is a syndrome
Child terms with annotated genes: lethal congenital contracture syndrome 1 (1); lethal congenital contracture syndrome 2 (2); lethal congenital contracture syndrome 3 (2); lethal congenital contracture syndrome 4 (1); lethal congenital contracture syndrome 5 (2); lethal congenital contracture syndrome 6 (1); lethal congenital contracture syndrome 7 (1); lethal congenital contracture syndrome 8 (2); lethal congenital contracture syndrome 9 (1); lethal congenital contracture syndrome 11 (1); lethal congenital contracture syndrome 12 (1)
Evidence codes: IEA electronic annotation

Associated genes (4):
- dnm3b (dynamin 3b): implicated via orthology, IEA based on VPS1 (Sce)
- mxa (myxovirus (influenza) resistance A): implicated via orthology, IEA based on VPS1 (Sce)
- mxc (myxovirus (influenza virus) resistance C): implicated via orthology, IEA based on VPS1 (Sce)
- mxg (myxovirus (influenza virus) resistance G): implicated via orthology, IEA based on VPS1 (Sce)

Further genes annotated to more specific terms (15):
adcy6a adcy6b adgrg6 cntnap1 dnm2a dnm2b dst erbb3a erbb3b gldn gle1 mybpc1 pip5k1ca pip5k1cb zbtb42
